Organism: Homo sapiens
Source: CellMarker 2.0
Tissue: Intestine
Condition: normal

Marker genes (15):
- ACP5 (acid phosphatase 5, tartrate resistant): experiment (PMID 31474370)
- APOE (apolipoprotein E): experiment (PMID 31474370)
- ARG1 (arginase 1): experiment (PMID 33257424)
- C1Qs: experiment (PMID 31474370)
- CD14 (CD14 molecule): experiment (PMID 34566985)
- CD68 (CD68 molecule): experiment (PMID 34412704)
- CTSC (cathepsin C): experiment (PMID 31474370)
- CTSD (cathepsin D): experiment (PMID 31474370)
- FCGR1A (Fc gamma receptor Ia): reported as CD64; experiment (PMID 34875227)
- GLUL (glutamate-ammonia ligase): experiment (PMID 31474370)
- IBA-1: experiment (PMID 32488028)
- ITGAM (integrin subunit alpha M): experiment (PMID 34875227)
- MERTK (MER proto-oncogene, tyrosine kinase): experiment (PMID 31474370)
- PLD3 (phospholipase D family member 3): experiment (PMID 31474370)
- PTPRC (protein tyrosine phosphatase receptor type C): reported as CD45; experiment (PMID 34875227)

Cell type: Macrophage, Intestine
Cell Ontology: CL:0000235
Papers: Single-Cell Analysis of Crohn's Disease Lesions Identifies a Pathogenic Cellular Module Associated with Resistance to Anti-TNF Therapy. Cell 2019 (PMID 31474370) | Human norovirus targets enteroendocrine epithelial cell in the small intestine. Nature communications 2020 (PMID 32488028) | Early adaptation of colorectal cancer cells to the peritoneal cavity is associated with activation of ‘stemness’ programs and local inflammation. Clinical cancer research : an official journal of the American Association for 2020 (PMID 33257424) | Experimental colitis promotes sustained, sex-dependent, T-cell-associated neuroinflammation and parkinsonian neuropathology. Acta neuropathologica communications 2021 (PMID 34412704) | Optimal Isolation Protocols for Examining and Interrogating Mononuclear Phagocytes From Human Intestinal Tissue. Frontiers in immunology 2021 (PMID 34566985) | Stem-like intestinal Th17 cells give rise to pathogenic effector T cells during autoimmunity. Cell 2021 (PMID 34875227)
